Organism: Mus musculus
Source: Gene Ontology annotations
Aspect: biological process
Evidence codes: IDA direct assay

Genes annotated directly (1):
- Rrn3 (RRN3 RNA polymerase I transcription factor homolog (yeast)): acts upstream of or within, IDA PMID:8413268

Further genes annotated to more specific terms (87):
- Taf6 (TATA-box binding protein associated factor 6)
- Morc1 (microrchidia 1)
- Med16 (mediator complex subunit 16)
- Med7 (mediator complex subunit 7)
- Taf1 (TATA-box binding protein associated factor 1)
- Zfp451 (zinc finger protein 451)
- Rps3 (ribosomal protein S3)
- Med28 (mediator complex subunit 28)
- Trp53 (transformation related protein 53)
- Thra (thyroid hormone receptor alpha)
- Psmc6 (proteasome (prosome, macropain) 26S subunit, ATPase, 6)
- Med30 (mediator complex subunit 30)
- Tbp (TATA box binding protein)
- Foxo1 (forkhead box O1)
- Setx (senataxin)
- Hnf1a (HNF1 homeobox A)
- Gtf2a2 (general transcription factor II A, 2)
- Bclaf1 (BCL2-associated transcription factor 1)
- Med12 (mediator complex subunit 12)
- Ercc1 (excision repair cross-complementing rodent repair deficiency, complementation group 1)
- Taf3 (TATA-box binding protein associated factor 3)
- Med21 (mediator complex subunit 21)
- Hey2 (hairy/enhancer-of-split related with YRPW motif 2)
- Med29 (mediator complex subunit 29)
- Jun (Jun proto-oncogene, AP-1 transcription factor subunit)
- Ahr (aryl-hydrocarbon receptor)
- Paxip1 (PAX interacting (with transcription-activation domain) protein 1)
- Med31 (mediator complex subunit 31)
- Med24 (mediator complex subunit 24)
- Med22 (mediator complex subunit 22)
- Med26 (mediator complex subunit 26)
- Med4 (mediator complex subunit 4)
- Nkx2-5 (NK2 homeobox 5)
- Med15 (mediator complex subunit 15)
- Med8 (mediator complex subunit 8)
- Ikzf1 (IKAROS family zinc finger 1)
- Cebpa (CCAAT/enhancer binding protein alpha)
- Med11 (mediator complex subunit 11)
- Mitf (melanogenesis associated transcription factor)
- Gtf2a1 (general transcription factor II A, 1)
- Ercc6 (excision repair cross-complementing rodent repair deficiency, complementation group 6)
- Med6 (mediator complex subunit 6)
- Taf10 (TATA-box binding protein associated factor 10)
- Med1 (mediator complex subunit 1)
- Med19 (mediator complex subunit 19)
- Taf12 (TATA-box binding protein associated factor 12)
- Znhit1 (zinc finger, HIT domain containing 1)
- Twist1 (twist basic helix-loop-helix transcription factor 1)
- Creb1 (cAMP responsive element binding protein 1)
- Wnt10b (WNT family member 10B)
- Nfkbia (nuclear factor of kappa light polypeptide gene enhancer in B cells inhibitor, alpha)
- Nfkb1 (nuclear factor of kappa light polypeptide gene enhancer in B cells 1, p105)
- Med23 (mediator complex subunit 23)
- Ctnnbip1 (catenin beta interacting protein 1)
- Taf4 (TATA-box binding protein associated factor 4)
- Xpa (xeroderma pigmentosum, complementation group A)
- Med25 (mediator complex subunit 25)
- Med9 (mediator complex subunit 9)
- Dhx36 (DEAH-box helicase 36)
- Med27 (mediator complex subunit 27)
- Zfp473 (zinc finger protein 473)
- Taf5 (TATA-box binding protein associated factor 5)
- Hnf1b (HNF1 homeobox B)
- Cand1 (cullin associated and neddylation disassociated 1)
- Taf8 (TATA-box binding protein associated factor 8)
- Taf2 (TATA-box binding protein associated factor 2)
- Med20 (mediator complex subunit 20)
- Fosl1 (fos-like antigen 1)
- Sub1 (SUB1 homolog, transcriptional regulator)
- Pias1 (protein inhibitor of activated STAT 1)
- Pou5f1 (POU domain, class 5, transcription factor 1)
- Med17 (mediator complex subunit 17)
- Hmgb1 (high mobility group box 1)
- Myc (Myc proto-oncogene, bHLH transcription factor)
- Kat8 (K(lysine) acetyltransferase 8)
- Taf9 (TATA-box binding protein associated factor 9)
- Taf11 (TATA-box binding protein associated factor 11)
- Taf4b (TATA-box binding protein associated factor 4b)
- Med10 (mediator complex subunit 10)
- Srf (serum response factor)
- Pwwp2a (PWWP domain containing 2A)
- Med14 (mediator complex subunit 14)
- Taf7 (TATA-box binding protein associated factor 7)
- Med18 (mediator complex subunit 18)
- Sumo1 (small ubiquitin-like modifier 1)
- Taf13 (TATA-box binding protein associated factor 13)
- Med13 (mediator complex subunit 13)

GO term: regulation of DNA-templated transcription initiation
Any process that modulates the frequency, rate or extent of DNA-templated transcription initiation.
Identifier: GO:2000142
Synonyms: regulation of DNA-dependent transcription, initiation; regulation of DNA-templated transcription, initiation; regulation of initiation of DNA-dependent transcription; regulation of transcription initiation, DNA-dependent
Parent terms: is a regulation of DNA-templated transcription
Regulates: regulates DNA-templated transcription initiation
Child terms with annotated genes: regulation of transcription initiation by RNA polymerase II (78); negative regulation of DNA-templated transcription initiation (9); positive regulation of DNA-templated transcription initiation (77)
